Organism: Homo sapiens
Source: Enrichr library PhenGenI Association 2021
Set type: genes mapped to variants associated with a trait
Resource: https://www.ncbi.nlm.nih.gov/gap/phegeni

Genes (10):
CHODL, CISTR, DLGAP1-AS5, HOXC13-AS, LINC00158, LINC00540, MIR155HG, MTND3P1, NCOR2, PPIAP14

Gene list: Antimetabolites
